Organism: Homo sapiens
Source: miEAA, miRTarBase mature

microRNAs (33):
- hsa-miR-4717-5p
- hsa-miR-1972
- hsa-miR-4446-5p
- hsa-miR-6847-3p
- hsa-miR-182-3p
- hsa-miR-6734-3p
- hsa-miR-4712-3p
- hsa-miR-4999-5p
- hsa-miR-8057
- hsa-miR-3158-5p
- hsa-miR-3142
- hsa-miR-3679-3p
- hsa-miR-2355-5p
- hsa-miR-597-3p
- hsa-miR-578
- hsa-miR-17-3p
- hsa-miR-1245b-5p
- hsa-miR-1184
- hsa-miR-766-3p
- hsa-miR-218-2-3p
- hsa-miR-24-3p
- hsa-miR-4777-3p
- hsa-miR-532-5p
- hsa-miR-152-5p
- hsa-miR-627-3p
- hsa-miR-544a
- hsa-miR-203a-3p
- hsa-miR-3925-3p
- hsa-miR-6811-5p
- hsa-miR-1205
- hsa-miR-4284
- hsa-miR-3667-3p
- hsa-miR-6511b-5p

microRNA set: GSTO2
